Organism: Arabidopsis thaliana
Source: Gene Ontology annotations
Aspect: biological process
Evidence codes: IMP mutant phenotype

Genes annotated directly (2):
- AGO10 (Stabilizer of iron transporter SufD / Polynucleotidyl transferase): acts upstream of or within, IMP PMID:19054365
- EMB2765 (P-loop containing nucleoside triphosphate hydrolases superfamily protein): involved in, IMP PMID:28947490

Further genes annotated to more specific terms (9):
AT1G56310 AT2G45620 BNS HESO1 SAL1 SDN1 XRN2 XRN3 XRN4

GO term: miRNA metabolic process
The chemical reactions and pathways involving miRNA, microRNA, a class of single-stranded RNA molecules of about 21-23 nucleotides in length, which regulates gene expression.
Identifier: GO:0010586
Synonyms: microRNA metabolic process
Parent terms: is a RNA metabolic process
Child terms with annotated genes: miRNA catabolic process (8); miRNA transcription (1)
